Organism: Aspergillus nidulans FGSC A4
Source: Gene Ontology annotations
Aspect: molecular function
Evidence codes: IEA electronic annotation

Genes annotated directly (1):
- ANIA_02049 (uncharacterized protein): enables, IEA

Further genes annotated to more specific terms (2):
- ANIA_01369 (Paf1-complex subunit LEO1)
- ANIA_04570 (protein rtfA)

GO term: RNA polymerase II C-terminal domain binding
Binding to the C-terminal domain (CTD) of the largest subunit of RNA polymerase II. The CTD is comprised of repeats of a heptapeptide with the consensus sequence YSPTSPS. The number of repeats varies with the species and a minimum number of repeats is required for RNAP II function.
Identifier: GO:0099122
Synonyms: RNAP II C-terminal binding
Parent terms: is a RNA polymerase II complex binding
Child terms with annotated genes: RNA polymerase II C-terminal domain phosphoserine binding (2)
